Organism: Rattus norvegicus
Source: miEAA, miRWalk Diseases mature

microRNAs (5):
- rno-miR-1-3p
- rno-miR-21-5p
- rno-miR-29a-3p
- rno-miR-29c-3p
- rno-miR-499-5p

microRNA set: Myocardial Infarction
